GOMF_OXYSTEROL_BINDING
Homo sapiens, MSigDB 2026.2.Hs, GO molecular function

oxysterol binding

Exact source: GO:0008142

Members (16):
- CAV1 (caveolin 1)
- EPHX1 (epoxide hydrolase 1)
- GAS1 (growth arrest specific 1)
- GPR141 (G protein-coupled receptor 141)
- GPR183 (G protein-coupled receptor 183)
- INSIG1 (insulin induced gene 1)
- INSIG2 (insulin induced gene 2)
- OSBP (oxysterol binding protein)
- OSBPL5 (oxysterol binding protein like 5)
- RORA (RAR related orphan receptor A)
- RORC (RAR related orphan receptor C)
- SMO (smoothened, frizzled class receptor)
- TMEM97 (transmembrane protein 97)
- VDAC1 (voltage dependent anion channel 1)
- VDAC2 (voltage dependent anion channel 2)
- VMA12 (vacuolar ATPase assembly factor VMA12)
